Disease: Early-onset epilepsy-intellectual disability-brain anomalies syndrome
Species: Homo sapiens
Database: Orphanet rare diseases and associated genes
Description: A rare congenital disorder of glycosylation characterized by early onset of hypotonia, severe global developmental delay, intellectual disability, and seizures. Ataxia, mild facial dysmorphism, and autistic behavior have also been reported. Brain MRI findings are variable and include cerebral atrophy, cerebellar hypoplasia/atrophy, and thin corpus callosum.
Identifier: ORPHA:488635
Parent terms: is a Disorder of glycosphingolipid and glycosylphosphatidylinositol anchor glycosylation; is a Congenital disorder of glycosylation with epilepsy as a major feature; is a Rare syndromic intellectual disability without multiple congenital anomalies/dysmorphic syndrome

Associated genes (1):
- PIGG (phosphatidylinositol glycan anchor biosynthesis class G (EMM blood group)): disease-causing germline mutation(s) (loss of function), PMID:26996948 PMID:28581210
